# nuclear mRNA surveillance of meiosis-specific transcripts

Organism: Schizosaccharomyces pombe
Source: Gene Ontology annotations
Aspect: biological process
Evidence codes: EXP inferred from experiment; IBA biological aspect of ancestor; IGI genetic interaction; IMP mutant phenotype; IPI physical interaction

The chemical reactions and pathways resulting in the selective degradation of meiosis-specific transcripts during vegetative growth, by a mechanism that requires determinant of selective removal (DSR) sequences in the targeted mRNAs and involves a YTH family protein.

Genes annotated directly (14):
- cul4 (CLRC complex subunit, cullin 4): involved in, IGI with tor2 PMID:33574613
- ddb1 (protein Ddb1): involved in, IGI with tor2 PMID:33574613
- dis3 (3'-5' exoribonuclease subunit Dis3): involved in, IMP PMID:20512112
- erh1 (protein erh1): involved in, IMP PMID:26942678
- iss10 (protein Iss10): involved in, IMP PMID:23980030; IMP PMID:24713849; EXP PMID:36002457
- mmi1 (YTH family RNA-binding protein Mmi1): involved in, IMP PMID:16823445; IMP PMID:20512112; IMP PMID:32012158
- mtl1 (exosome RNA helicase subunit Mtl1): involved in, IMP PMID:24713849
- pab2 (poly(A)-binding protein Pab2): involved in, IMP PMID:20622014; IPI with dis3 PMID:20622014; IBA
- pla1 (mRNA cleavage and polyadenylation specificity factor poly(A) polymerase Pla1): involved in, IMP PMID:20512112
- red1 (protein Red1): involved in, IMP PMID:21317872; IMP PMID:23980030; IMP PMID:24713849; IMP PMID:32012158; 1 more
- red5 (zinc finger CCCH domain-containing protein): involved in, IMP PMID:23658229; IMP PMID:24713849
- rna15 (RNA-binding protein): involved in, IMP PMID:20512112
- rrp6 (exosome 3'-5' exoribonuclease subunit Rrp6): involved in, IMP PMID:20512112; IMP PMID:32012158
- ubi4 (ubiquitin): involved in, IGI with tor2 PMID:33574613

Shown not to apply (1):
- pir2 (C2H2-type zinc finger domain-containing protein): involved in, EXP PMID:36002457

Identifier: GO:0033621
Synonyms: degradation of meiosis-specific transcripts; mRNA breakdown, meiosis-specific transcripts; mRNA catabolism, meiosis-specific transcripts; mRNA degradation, meiosis-specific transcripts; nuclear mRNA catabolic process, meiosis-specific transcripts; nuclear-transcribed mRNA catabolic process, meiosis-specific transcripts
Parent terms: is a nuclear mRNA surveillance
